# HIST1H1A

Organism: Homo sapiens
Source: miEAA, miRTarBase mature

microRNAs (3):
hsa-miR-320a-3p, hsa-miR-34a-5p, hsa-miR-30a-5p
